Dopamine beta hydroxylase (DBH)
Therapeutic Target Database, clinical trial target

Gene: DBH
Synonyms: Soluble dopamine betahydroxylase; Dopamine betamonooxygenase; Dopamine betahydroxylase; Dopamine beta-monooxygenase; Dopamine beta-hydroxylase
Class: Paired donor oxygen oxidoreductase
EC number: EC 1.14.17.1
Function: Conversion of dopamine to noradrenaline.

Drugs by highest clinical status
Phase 2: Etamicastat (inhibitor); Nepicastat oral (inhibitor)
